# lipid transport involved in lipid storage

Organism: Macaca mulatta
Source: Gene Ontology annotations
Aspect: biological process
Evidence codes: IEA electronic annotation

The directed movement of lipids into cells that is part of their accumulation and maintenance.

Genes annotated directly (1):
- APOE (apolipoprotein E): involved in, IEA

Further genes annotated to more specific terms (1):
STARD4

Identifier: GO:0010877
Parent terms: is a lipid transport; part of lipid storage
Child terms with annotated genes: cholesterol transport involved in cholesterol storage (1)
